Organism: Bos taurus
Source: Gene Ontology annotations
Aspect: cellular component
Evidence codes: IEA electronic annotation

Genes annotated directly (1):
- MAD1L1 (mitotic arrest deficient 1 like 1): part of, IEA

GO term: MAD1 complex
A protein complex involved in the assembly of the mitotic checkpoint complex that in turn inhibits the anaphase promoting complex/cyclosome (APC/C).
Identifier: GO:1990706
Synonyms: MAD1 homodimer
Parent terms: is a protein-containing complex
